Compounds and their targets, DrugCentral
Organism: Euglena gracilis

atovaquone: Ubiquinol-cytochrome-c reductase complex core protein I, mitochondrial (P43264; enzyme)
